# wing bud

Organism: Homo sapiens
Source: Harmonizome dataset TISSUES Text-mining Tissue Protein Expression Evidence Scores
Set type: tissue
Association: protein-tissue associations from automated text-mining of biomedical literature
Measurement: association by text-mining

A swelling on the trunk of an avian embryo that gives rise to a wing. (BRENDA Tissue and Enzyme Source Ontology, BTO_0001645)

Genes (77):
- ZP2 (zona pellucida glycoprotein 2)
- KIAA0586 (KIAA0586)
- HOXD13 (homeobox D13)
- HOXD11 (homeobox D11)
- SHH (sonic hedgehog signaling molecule)
- HOXD12 (homeobox D12)
- FGF4 (fibroblast growth factor 4)
- TBX4 (T-box transcription factor 4)
- HOXA13 (homeobox A13)
- SALL1 (spalt like transcription factor 1)
- FCRLB (Fc receptor like B)
- HOXB8 (homeobox B8)
- WNT7A (Wnt family member 7A)
- MSX1 (msh homeobox 1)
- HOXA11 (homeobox A11)
- SALL3 (spalt like transcription factor 3)
- IHH (Indian hedgehog signaling molecule)
- HOXC10 (homeobox C10)
- MATN1 (matrilin 1)
- LMX1A (LIM homeobox transcription factor 1 alpha)
- HS6ST2 (heparan sulfate 6-O-sulfotransferase 2)
- SOX9 (SRY-box transcription factor 9)
- HOXC11 (homeobox C11)
- PTP4A2 (protein tyrosine phosphatase 4A2)
- TBX2 (T-box transcription factor 2)
- HS6ST1 (heparan sulfate 6-O-sulfotransferase 1)
- GPR176 (G protein-coupled receptor 176)
- GLI1 (GLI family zinc finger 1)
- FN1 (fibronectin 1)
- TNC (tenascin C)
- BMP2 (bone morphogenetic protein 2)
- FGF8 (fibroblast growth factor 8)
- PAX3 (paired box 3)
- MYF5 (myogenic factor 5)
- RARB (retinoic acid receptor beta)
- PITX1 (paired like homeodomain 1)
- SMURF2 (SMAD specific E3 ubiquitin protein ligase 2)
- FGF1 (fibroblast growth factor 1)
- GDF11 (growth differentiation factor 11)
- HOXD10 (homeobox D10)
- TBX18 (T-box transcription factor 18)
- NBPF1 (NBPF member 1)
- FLT4 (fms related receptor tyrosine kinase 4)
- SDC3 (syndecan 3)
- MSX2 (msh homeobox 2)
- COL2A1 (collagen type II alpha 1 chain)
- WNT5A (Wnt family member 5A)
- EPHA7 (EPH receptor A7)
- ITGB1 (integrin subunit beta 1)
- SDC2 (syndecan 2)
- NGF (nerve growth factor)
- BMP3 (bone morphogenetic protein 3)
- PAX9 (paired box 9)
- BMP4 (bone morphogenetic protein 4)
- GLB1 (galactosidase beta 1)
- TBX3 (T-box transcription factor 3)
- CYP26A1 (cytochrome P450 family 26 subfamily A member 1)
- PXN (paxillin)
- WNT11 (Wnt family member 11)
- SFRP2 (secreted frizzled related protein 2)
- MNX1 (motor neuron and pancreas homeobox 1)
- TGFB1 (transforming growth factor beta 1)
- PTCH1 (patched 1)
- RACK1 (receptor for activated C kinase 1)
- TBX5 (T-box transcription factor 5)
- PLA2G10 (phospholipase A2 group X)
- PDXK (pyridoxal kinase)
- GLI3 (GLI family zinc finger 3)
- FGF2 (fibroblast growth factor 2)
- NTF3 (neurotrophin 3)
- AXIN1 (axin 1)
- ACAN (aggrecan)
- CDH2 (cadherin 2)
- MYOD1 (myogenic differentiation 1)
- TGM2 (transglutaminase 2)
- PLA2G2A (phospholipase A2 group IIA)
- LEF1 (lymphoid enhancer binding factor 1)
